Ectoderm cells, Embryos
Mus musculus, singleCellBase

Subtypes: OE.1; OE.2; Anterior medial NaP; Palate; Dental; Fusion zone; NL groove; Surface.1; Surface.2; Periderm; Ect & mes; Exe ectoderm cells; Rostral neurectoderm
Papers: The molecular anatomy of mammalian upper lip and primary palate fusion at single cell resolution | HOX13-dependent chromatin accessibility underlies the transition towards the digit development program | A single-cell molecular map of Mouse gastrulation and early organogenesis
Tissue: Embryos

Markers, PMID 31118233 (10):
Cre Ebf1 Epcam Igfbp5 LacZ Lhfp Mgp Pdgfa Sfn Spint2

Markers, PMID 31118233 (10):
- Epcam (epithelial cell adhesion molecule)
- LacZ
- Ctxn3 (cortexin 3)
- Igfbp5 (insulin-like growth factor binding protein 5)
- Rprm (reprimo, TP53 dependent G2 arrest mediator candidate)
- Sfn (stratifin)
- Spint2 (serine protease inhibitor, Kunitz type 2)
- Pdgfa (platelet derived growth factor, alpha)
- Pcdh19 (protocadherin 19)
- Cre

Markers, PMID 31118233 (10):
- Clu (clusterin)
- Cre
- Epcam (epithelial cell adhesion molecule)
- Fgf17 (fibroblast growth factor 17)
- Igfbp5 (insulin-like growth factor binding protein 5)
- LacZ
- Mecom (MDS1 and EVI1 complex locus)
- Pdgfa (platelet derived growth factor, alpha)
- Sfn (stratifin)
- Spint2 (serine protease inhibitor, Kunitz type 2)

Markers, PMID 31118233 (10):
Igfbp5, Cre, Sfn, Pdgfa, Dmrt2, Epcam, Barx1, LacZ, Gm12446, Spint2

Markers, PMID 31118233 (10):
Cre, Epcam, Fgf8, Igfbp5, LacZ, Lmo2, Pdgfa, Sfn, Shh, Spint2

Markers, PMID 31118233 (10):
- Sfn (stratifin)
- LacZ
- Igfbp5 (insulin-like growth factor binding protein 5)
- Cre
- Pdgfa (platelet derived growth factor, alpha)
- Col9a1 (collagen, type IX, alpha 1)
- Spint2 (serine protease inhibitor, Kunitz type 2)
- Epcam (epithelial cell adhesion molecule)
- Adamts9 (ADAM metallopeptidase with thrombospondin type 1 motif 9)
- ltga4

Markers, PMID 31118233 (10):
- Gjb6 (gap junction protein, beta 6)
- Cre
- Epcam (epithelial cell adhesion molecule)
- Igfbp5 (insulin-like growth factor binding protein 5)
- Spint2 (serine protease inhibitor, Kunitz type 2)
- Sfn (stratifin)
- Pdgfa (platelet derived growth factor, alpha)
- LacZ
- Barx2 (BarH-like homeobox 2)
- Gap43 (growth associated protein 43)

Markers, PMID 31118233 (10):
Cre Epcam Igfbp5 LacZ Lmo1 Pdgfa Sfn Spint2 Wnt3 Wnt9b

Markers, PMID 31118233 (11):
Epcam Itpr1 Sfn Wnt3 Pcp4 Spint2 Cre LacZ Pdgfa Igfbp5 Robo2

Markers, PMID 31118233 (10):
Cre, Epcam, Gabrp, Igfbp5, LacZ, Lypd3, Pdgfa, Rhov, Sfn, Spint2

Markers, PMID 31118233 (10):
- Cre
- Epcam (epithelial cell adhesion molecule)
- Igfbp5 (insulin-like growth factor binding protein 5)
- LacZ
- Pdgfa (platelet derived growth factor, alpha)
- Runx1t1 (RUNX1 translocation partner 1)
- Sfn (stratifin)
- Snai1 (snail family zinc finger 1)
- Spint2 (serine protease inhibitor, Kunitz type 2)
- Tnfaip2 (tumor necrosis factor, alpha-induced protein 2)

Markers, PMID 31118233 (10):
Cre, Ebf1, Epcam, Igfbp5, LacZ, Lhfp, Mgp, Pdgfa, Sfn, Spint2

Markers, PMID 31118233 (10):
- Cre
- Ctxn3 (cortexin 3)
- Epcam (epithelial cell adhesion molecule)
- Igfbp5 (insulin-like growth factor binding protein 5)
- LacZ
- Pcdh19 (protocadherin 19)
- Pdgfa (platelet derived growth factor, alpha)
- Rprm (reprimo, TP53 dependent G2 arrest mediator candidate)
- Sfn (stratifin)
- Spint2 (serine protease inhibitor, Kunitz type 2)

Markers, PMID 31118233 (10):
Clu Cre Epcam Fgf17 Igfbp5 LacZ Mecom Pdgfa Sfn Spint2

Markers, PMID 31118233 (10):
Barx1 Cre Dmrt2 Epcam Gm12446 Igfbp5 LacZ Pdgfa Sfn Spint2

Markers, PMID 31118233 (10):
- Cre
- Epcam (epithelial cell adhesion molecule)
- Fgf8 (fibroblast growth factor 8)
- Igfbp5 (insulin-like growth factor binding protein 5)
- LacZ
- Lmo2 (LIM domain only 2)
- Pdgfa (platelet derived growth factor, alpha)
- Sfn (stratifin)
- Shh (sonic hedgehog signaling molecule)
- Spint2 (serine protease inhibitor, Kunitz type 2)

Markers, PMID 31118233 (10):
Adamts9 ltga4 Cre Igfbp5 Col9a1 Sfn Spint2 Epcam Pdgfa LacZ

Markers, PMID 31118233 (10):
Spint2, Igfbp5, Barx2, Cre, Epcam, Gjb6, Gap43, Sfn, Pdgfa, LacZ

Markers, PMID 31118233 (10):
Cre, Epcam, Igfbp5, LacZ, Lmo1, Pdgfa, Sfn, Spint2, Wnt3, Wnt9b

Markers, PMID 31118233 (11):
- LacZ
- Epcam (epithelial cell adhesion molecule)
- Robo2 (roundabout guidance receptor 2)
- Sfn (stratifin)
- Spint2 (serine protease inhibitor, Kunitz type 2)
- Pcp4 (Purkinje cell protein 4)
- Igfbp5 (insulin-like growth factor binding protein 5)
- Itpr1 (inositol 1,4,5-trisphosphate receptor 1)
- Cre
- Wnt3 (WNT family member 3)
- Pdgfa (platelet derived growth factor, alpha)

Markers, PMID 31118233 (10):
Cre, Epcam, Gabrp, Igfbp5, LacZ, Lypd3, Pdgfa, Rhov, Sfn, Spint2

Markers, PMID 31118233 (10):
Sfn, Igfbp5, Spint2, Snai1, Runx1t1, Cre, Pdgfa, LacZ, Epcam, Tnfaip2

Markers, PMID 32427842 (1):
- Krt14 (keratin 14)

Markers, PMID 30787436 (3):
- Ascl2 (achaete-scute family bHLH transcription factor 2)
- Elf5 (E74-like factor 5)
- Tfap2c (transcription factor AP-2, gamma)

Markers, PMID 30787436 (3):
- Hesx1 (homeobox gene expressed in ES cells)
- Irx3 (Iroquois related homeobox 3)
- Six3 (sine oculis-related homeobox 3)
